# smooth muscle tissue development

Organism: Homo sapiens
Source: Gene Ontology annotations
Aspect: biological process
Evidence codes: IBA biological aspect of ancestor; IEA electronic annotation; IEP expression pattern; IMP mutant phenotype; ISS sequence or structural similarity

The process whose specific outcome is the progression of smooth muscle over time, from its formation to the mature structure.

Genes annotated directly (11):
- PTCH1 (patched 1): involved in, IEP PMID:17850284
- ITGA8 (integrin subunit alpha 8): involved in, IEA
- NF1 (neurofibromin 1): involved in, ISS
- FOXP2 (forkhead box P2): involved in, IBA
- ENG (endoglin): involved in, IEA; ISS PMID:8194490
- BMP4 (bone morphogenetic protein 4): involved in, IEP PMID:17850284; ISS; IEA
- SMO (smoothened, frizzled class receptor): involved in, IEP PMID:17850284
- TFAP2B (transcription factor AP-2 beta): involved in, IEA
- STRA6 (signaling receptor and transporter of retinol STRA6): involved in, IMP PMID:17273977
- SHH (sonic hedgehog signaling molecule): involved in, IEP PMID:17850284
- NPR2 (natriuretic peptide receptor 2): involved in, IEA

Further genes annotated to more specific terms (8):
COL3A1, EFEMP2, MIR143, MIR145, MYLK, OSR1, PKD2, PROX1

Identifier: GO:0048745
Parent terms: is a muscle tissue development
Child terms with annotated genes: aorta smooth muscle tissue morphogenesis (6); kidney smooth muscle tissue development (2)
